# GOBP_NEGATIVE_REGULATION_OF_NERVOUS_SYSTEM_PROCESS

Organism: Mus musculus
Source: MSigDB 2026.2.Mm, GO biological process

negative regulation of nervous system process

Members (27):
Mtnr1b, Pyy, Cacnb3, Eif2ak3, Gpr35, Tmem98, Mrgprx1, Ccn3, Tnf, Npy2r, Glra1, Pten, Ifng, Kcnc4, Fig4, Mtmr2, Hcrt, Tac4, Avpr1a, Tnfrsf21, Avp, Ctsc, Calca, Cntnap2, Lpin1,
Grp, Jam2

Exact source: GO:0031645
